# eosinophilic leukemia cell line

Organism: Homo sapiens
Source: Harmonizome dataset TISSUES Text-mining Tissue Protein Expression Evidence Scores
Set type: tissue
Association: protein-tissue associations from automated text-mining of biomedical literature
Measurement: association by text-mining

A form of granulocytic leukemia cell line characterized by abnormal numbers of or a predomination of eosinophilic granulocytes in the tissues and blood. (BRENDA Tissue and Enzyme Source Ontology, BTO_0002406)

Genes (41):
FIP1L1, FCER2, PDGFRA, IL5, EPX, CCL16, PCLAF, CCR3, CSF2, RNASE3, CCL15, CCR1, CD14, PTGDR2, CCL25, IFNGR1, CCL13, RGMA, HMGA1, SFTPD, ICAM1, CCL11, CASP9, CCL21, CCL17,
RARA, FCGR1A, IFNA2, S100B, TGFB1, PF4, F2R, CCL2, IDO1, PTGDS, CD33, TNFRSF1B, CCR2, FUT4, TNFRSF1A, CD38
